Organism: Saccharomyces cerevisiae S288C
Source: Alliance of Genome Resources disease annotations
Evidence codes: IEA electronic annotation

Associated genes (1):
- FKH1 (forkhead family transcription factor FKH1): implicated via orthology, IEA based on FOXC1 (Hsa)

Disease: anterior segment dysgenesis 3
An anterior segment dysgenesis that has material basis in heterozygous mutation in the FOXC1 gene on chromosome 6p25.
Identifier: DOID:0080608
Synonyms: ASGD3; FOXC1-RELATED ANTERIOR SEGMENT DYSGENESIS; glaucoma iridogoniodysplasia, familial; IGDA; IRID 1; IRID1
Parent terms: is a autosomal dominant disease; is a anterior segment dysgenesis; is a glaucoma
